microRNA set: RAB40A
Species: Homo sapiens
Database: miEAA, miRTarBase mature

microRNAs (13):
- hsa-miR-515-5p
- hsa-miR-766-3p
- hsa-miR-1301-3p
- hsa-miR-3925-3p
- hsa-miR-4660
- hsa-miR-4251
- hsa-miR-335-5p
- hsa-miR-6770-5p
- hsa-miR-1253
- hsa-miR-519e-5p
- hsa-miR-4329
- hsa-miR-6761-5p
- hsa-miR-5047
